Organism: Homo sapiens
Source: miEAA, miRBase Seed family mature

microRNAs (1):
hsa-miR-6069

microRNA set: GGCUAGG
